Organism: Homo sapiens
Source: Harmonizome dataset GO Biological Process Annotations 2023
Set type: biological process
Association: gene-biological process associations from curated gene annotations
Measurement: association by literature curation

Genes (39):
TAF12, RXRA, FOXE3, S100A10, CREB1, TAF1, TFCP2, HLTF, TAF10, TAF6, TAF11, MED1, NCBP1, THRB, TAF4B, ATF4, NR1H2, TAF2, NCBP3, NCOA1, TAF7, PPARG, TAF4, TAF5, SUPT6H,
ANXA2, NR1H3, TAF9, NCBP2, ZBTB1, TAF3, TAF13, RARA, CYP27B1, NCOA2, TBP, RXRB, C5AR1, TAF8

Gene list: mRNA transcription by RNA polymerase II
The cellular synthesis of messenger RNA (mRNA) from a DNA template by RNA polymerase II, originating at an RNA polymerase II promoter. (Gene Ontology, GO_0042789)
Link: http://amigo.geneontology.org/amigo/term/GO_0042789
